triphosphoric monoester hydrolase activity (GO:0016793)
Homo sapiens, miEAA, GO Annotations indirect mature

microRNAs (25):
- hsa-miR-4740-3p
- hsa-miR-6734-3p
- hsa-miR-192-5p
- hsa-miR-642a-5p
- hsa-miR-4667-3p
- hsa-miR-7110-3p
- hsa-miR-6778-3p
- hsa-miR-1470
- hsa-miR-627-3p
- hsa-miR-6747-3p
- hsa-miR-4722-3p
- hsa-miR-155-5p
- hsa-miR-3124-3p
- hsa-miR-6873-3p
- hsa-miR-498-5p
- hsa-miR-1976
- hsa-miR-6868-3p
- hsa-miR-6817-3p
- hsa-miR-130b-5p
- hsa-miR-30a-5p
- hsa-miR-181a-5p
- hsa-miR-4279
- hsa-miR-6727-3p
- hsa-miR-215-5p
- hsa-miR-3667-3p
